GO term: regulation of granulocyte chemotaxis
Species: Bos taurus
Database: Gene Ontology annotations
Description: Any process that modulates the rate, frequency or extent of granulocyte chemotaxis. Granulocyte chemotaxis is the movement of a granulocyte in response to an external stimulus.
Identifier: GO:0071622
Parent terms: is a regulation of leukocyte chemotaxis
Regulates: regulates granulocyte chemotaxis
Child terms with annotated genes: positive regulation of macrophage chemotaxis (4); negative regulation of granulocyte chemotaxis (1); positive regulation of granulocyte chemotaxis (9); regulation of neutrophil chemotaxis (11)
Aspect: biological process
Evidence codes: IBA biological aspect of ancestor; IEA electronic annotation

Genes annotated directly (1):
- CAMK1D (calcium/calmodulin dependent protein kinase ID): involved in, IBA; IEA

Further genes annotated to more specific terms (16):
- BST1 (bone marrow stromal cell antigen 1)
- C1QBP (complement C1q binding protein)
- CCL5 (C-C motif chemokine ligand 5)
- CD74 (CD74 molecule)
- CMKLR1 (chemerin chemokine-like receptor 1)
- CXCL17 (C-X-C motif chemokine ligand 17)
- DNM1L (dynamin 1 like)
- IL23A (interleukin 23 subunit alpha)
- MCU (mitochondrial calcium uniporter)
- MPP1 (MAGUK p55 scaffold protein 1)
- MSTN (myostatin)
- NCKAP1L (NCK associated protein 1 like)
- RAC1 (Rac family small GTPase 1)
- RIPOR2 (RHO family interacting cell polarization regulator 2)
- S100A14 (S100 calcium binding protein A14)
- TMSB4 (thymosin beta-4-like)
